primary immunodeficiency disease
Mus musculus, Rat Genome Database disease ontology annotations

An immune system disease that results when one or more essential parts of the immune system is missing or not working properly at birth due to a genetic mutation.

Identifier: DOID:612
Synonyms: antibody deficiency syndrome; antibody deficiency syndromes; hypoimmunity; immune deficiency disorder; immunodeficiency syndrome; immunological deficiency syndrome
Parent terms: is a syndrome; is a immune system disease
Child terms with annotated genes: autoinflammatory disease (147); immunodeficiency 113 (1); Schimke immuno-osseous dysplasia (1); lymphoproliferative syndrome (1828); Griscelli syndrome (3); immunodeficiency 80 (1); immunodeficiency 81 (1); immunodeficiency 82 (1); immunodeficiency 84 (1); immunodeficiency 85 (1); immunodeficiency 88 (1); immunodeficiency 89 (1); immunodeficiency 90 (1); immunodeficiency 91 (1); immunodeficiency 92 (1); immunodeficiency 93 (1); immunodeficiency 95 (1); immunodeficiency 96 (1); immunodeficiency 101 (1); immunodeficiency 106 (1); immunodeficiency 107 (1); immunodeficiency 108 (1); immunodeficiency 109 (1); immunodeficiency 114 (1); immunodeficiency 118 (1); immunodeficiency 127 (2); immunodeficiency 133 (1); immunodeficiency 132B (1); immunodeficiency 132A (1); immunodeficiency 131 (1); autoinflammation, antibody deficiency, and immune dysregulation syndrome (1); immunodeficiency, developmental delay, and hypohomocysteinemia (1); sideroblastic anemia with B-cell immunodeficiency, periodic fevers, and developmental delay (1); NK cell deficiency (1); T cell and NK cell immunodeficiency (7); limbic encephalitis (1); polymyositis (46); ectodermal dysplasia and immune deficiency (2); autoimmune interstitial lung, joint, and kidney disease (2); immunodeficiency-centromeric instability-facial anomalies syndrome (4); Fanconi-like syndrome (2); Riddle syndrome (1); immunodeficiency 38 (1); immunodeficiency 42 (1); immunodeficiency 20 (1); immunodeficiency 31B (1); immunodeficiency 31A (1); immunodeficiency 31C (3); immunodeficiency 21 (1); immunodeficiency 29 (1); immunodeficiency 57 (1); immunodeficiency 27A (3); immunodeficiency 27B (1); combined immunodeficiency (111); dendritic cell deficiency (1); immunodeficiency 39 (1); immunodeficiency 18 (1); immunodeficiency 44 (1); immunodeficiency 65 (1); immunodeficiency 43 (1)
Further genes annotated only to more specific terms: 2705
Evidence codes: IAGP association of genotype and phenotype; IMP mutant phenotype; ISO sequence orthology

Genes annotated directly (52):
- Ada (adenosine deaminase): IMP PMID:9478961
- Aire (autoimmune regulator): ISO from ClinVar PMID:16965330
- Arpc1b (actin related protein 2/3 complex, subunit 1B): ISO from ClinVar PMID:25741868
- Btk (Bruton agammaglobulinemia tyrosine kinase): IAGP PMID:8332901; ISO from ClinVar PMID:11809909
- C1qb (complement component 1, q subcomponent, beta polypeptide): ISO from CTD PMID:2894352
- C3 (complement component 3): ISO from CTD PMID:1350678
- C4a (complement C4A): ISO from CTD PMID:8473511
- C8a (complement component 8, alpha polypeptide): ISO from CTD PMID:9759902
- C8b (complement component 8, beta polypeptide): ISO from CTD PMID:8098723
- C9 (complement component 9): ISO from CTD PMID:11359403
- Cacna1c (calcium channel, voltage-dependent, L type, alpha 1C subunit): ISO from CTD PMID:15454078
- Card9 (caspase recruitment domain family, member 9): ISO from ClinVar PMID:25741868
- Casp8 (caspase 8): ISO PMID:12353035
- Cd36 (CD36 molecule): ISO from CTD PMID:15690042
- Cd3e (CD3 antigen, epsilon polypeptide): ISO from CTD PMID:8490660
- Cfd (complement factor D): ISO from CTD PMID:11457876
- Cfh (complement component factor h): ISO from CTD PMID:14978182
- Csf3r (colony stimulating factor 3 receptor): ISO from ClinVar PMID:24753537
- Ctla4 (cytotoxic T-lymphocyte-associated protein 4): ISO from ClinVar PMID:25329329
- Cxcr4 (C-X-C motif chemokine receptor 4): ISO from ClinVar PMID:25741868
- Dkc1 (dyskeratosis congenita 1, dyskerin): ISO from ClinVar PMID:25741868
- Dnmt3b (DNA methyltransferase 3B): ISO from CTD PMID:17908720
- Dock8 (dedicator of cytokinesis 8): ISO from ClinVar PMID:25741868
- Epg5 (ectopic P-granules 5 autophagy tethering factor): ISO from CTD PMID:23222957
- Fas (Fas cell surface death receptor): ISO from ClinVar PMID:18948840
- Fcna (ficolin A): ISO from CTD PMID:19535802
- Foxn1 (forkhead box N1): ISO PMID:10206641
- G6pc3 (glucose 6 phosphatase, catalytic, 3): ISO from ClinVar PMID:25741868
- Gimap6 (GTPase, IMAP family member 6): ISO from ClinVar PMID:25741868
- Hc (hemolytic complement): ISO from CTD PMID:7730648
- Icos (inducible T cell co-stimulator): ISO from ClinVar PMID:11343122
- Ikzf1 (IKAROS family zinc finger 1): ISO from ClinVar PMID:25741868
- Il2 (interleukin 2): treatment, ISO PMID:3048654
- Irf8 (interferon regulatory factor 8): ISO from ClinVar PMID:25741868
- Kit (Kit proto-oncogene receptor tyrosine kinase): IMP PMID:12354381
- Klf2 (Kruppel-like transcription factor 2 (lung)): ISO from ClinVar
- Lepr (leptin receptor): ISO from CTD PMID:17229951
- Lig1 (ligase I, DNA, ATP-dependent): ISO PMID:1351188
- Lrba (LPS-responsive beige-like anchor): ISO from ClinVar PMID:25741868
- Magt1 (magnesium transporter 1): IAGP from MouseDO
- Nfkb1 (nuclear factor of kappa light polypeptide gene enhancer in B cells 1, p105): ISO from ClinVar PMID:25741868
- Nfkb2 (nuclear factor of kappa light polypeptide gene enhancer in B cells 2, p49/p100): ISO from ClinVar PMID:25741868
- Pax1 (paired box 1): ISO from ClinVar PMID:25741868
- Pik3r1 (phosphoinositide-3-kinase regulatory subunit 1): ISO from ClinVar PMID:25741868
- Rag1 (recombination activating 1): ISO from ClinVar PMID:17572155
- Rfxank (regulatory factor X-associated ankyrin-containing protein): ISO from ClinVar PMID:25741868
- Skic3 (SKI3 subunit of superkiller complex): ISO from ClinVar PMID:16199547
- Smarcal1 (SNF2 related chromatin remodeling ATPase like 1): ISO from ClinVar PMID:11799392
- Stat1 (signal transducer and activator of transcription 1): ISO from ClinVar PMID:25741868
- Stat3 (signal transducer and activator of transcription 3): ISO from ClinVar PMID:17676033
- Tinf2 (Terf1 (TRF1)-interacting nuclear factor 2): ISO from ClinVar PMID:16199547
- Zap70 (zeta-chain (TCR) associated protein kinase): ISO from CTD PMID:17767948
